Organism: Schizosaccharomyces pombe
Source: Gene Ontology annotations
Aspect: molecular function
Evidence codes: IBA biological aspect of ancestor; IEA electronic annotation

Genes annotated directly (1):
- ppm1: enables, IEA; IBA

GO term: protein C-terminal leucine carboxyl O-methyltransferase activity
Catalysis of the reaction: S-adenosyl-L-methionine + [protein]-L-leucine = S-adenosyl-L-homocysteine + [protein]-L-leucine methyl ester. This modification occurs only at the oxygen atoms of the free alpha carboxyl group of a leucine residue at the C-terminus of the protein.
Identifier: GO:0018423
Synonyms: protein-leucine O-methyltransferase activity
Parent terms: is a protein C-terminal carboxyl O-methyltransferase activity; is a S-adenosylmethionine-dependent methyltransferase activity
